Organism: Homo sapiens
Source: CellMarker 2.0
Tissue: Undefined
Condition: normal

Marker genes (3):
- IL1RAP (interleukin 1 receptor accessory protein): experiment (PMID 30510255)
- CD45RA: experiment (PMID 30510255)
- IL3RA (interleukin 3 receptor subunit alpha): reported as CD123; experiment (PMID 30510255)

Cell type: Malignant stem cell, Undefined
Papers: Myelodysplastic syndrome progression to acute myeloid leukemia at the stem cell level. Nature medicine 2019 (PMID 30510255)
